# renal filtration (GO:0097205)

Organism: Danio rerio
Source: FishEnrichr library GO Biological Process GeneRIF Predicted zscore
Set type: genes predicted for the term from their co-expression with genes already linked to it

Genes (113):
- myod1 (myogenic differentiation 1)
- micall2b (mical-like 2b)
- ajuba (ajuba LIM protein)
- fgfr1a (fibroblast growth factor receptor 1a)
- ttk (ttk protein kinase)
- ca15b (carbonic anhydrase 15b)
- bmp15 (bone morphogenetic protein 15)
- cnp (2',3'-cyclic nucleotide 3' phosphodiesterase)
- ctsba (cathepsin Ba)
- qkia (QKI, KH domain containing, RNA binding a)
- micall2a (mical-like 2a)
- hells (helicase, lymphoid specific)
- ninl (ninein-like)
- chd8 (chromodomain helicase DNA binding protein 8)
- ccnb2 (cyclin B2)
- cdh1 (cadherin 1, type 1, E-cadherin (epithelial))
- rarab (retinoic acid receptor, alpha b)
- prmt6 (protein arginine methyltransferase 6)
- ctnna1 (catenin alpha 1)
- cert1a (ceramide transporter 1a)
- cad (carbamoyl-phosphate synthetase 2, aspartate transcarbamylase, and dihydroorotase)
- ezh2 (enhancer of zeste 2 polycomb repressive complex 2 subunit)
- spns2 (SPNS lysolipid transporter 2, sphingosine-1-phosphate)
- axin1 (axin 1)
- mapk14a (mitogen-activated protein kinase 14a)
- tnpo2a (transportin 2a)
- dnmt1 (DNA methyltransferase 1)
- itpr3 (inositol 1,4,5-trisphosphate receptor, type 3)
- ror2 (receptor tyrosine kinase-like orphan receptor 2)
- ambra1b (autophagy and beclin 1 regulator 1b)
- vangl2 (VANGL planar cell polarity protein 2)
- urb2 (URB2 ribosome biogenesis homolog)
- crb3a (crumbs cell polarity complex component 3a)
- jmjd6 (jumonji domain containing 6, arginine demethylase and lysine hydroxylase)
- sall4 (spalt-like transcription factor 4)
- pou5f3 (POU domain, class 5, transcription factor 3)
- fbxo5 (F-box protein 5)
- plk1 (polo-like kinase 1 (Drosophila))
- nanog (nanog homeobox)
- lnx2b (ligand of numb-protein X 2b)
- dtl (denticleless E3 ubiquitin protein ligase adapter)
- lmo7b (LIM domain 7b)
- znf385c (zinc finger protein 385C)
- nucleolin (nucleolin multifunctional protein)
- ctcf (CCCTC-binding factor (zinc finger protein))
- znf574 (zinc finger protein 574)
- cul4b (cullin 4B)
- ncapd2 (non-SMC condensin I complex, subunit D2)
- top2a (DNA topoisomerase II alpha)
- bmb (brambleberry)
- ahctf1 (AT-hook containing transcription factor 1)
- gmnn (geminin DNA replication inhibitor)
- gna13a (G protein subunit alpha 13a)
- ncaph (non-SMC condensin I complex, subunit H)
- sulf1 (sulfatase 1)
- rab8a (RAB8A, member RAS oncogene family)
- pip5k1aa (phosphatidylinositol-4-phosphate 5-kinase, type I, alpha, a)
- slc25a25a (solute carrier family 25 member 25a)
- gdf9 (growth differentiation factor 9)
- esco2 (establishment of sister chromatid cohesion N-acetyltransferase 2)
- klf2a (KLF transcription factor 2a)
- uhrf1 (ubiquitin-like with PHD and ring finger domains 1)
- tjp3 (tight junction protein 3)
- mespaa (mesoderm posterior aa)
- cnot8 (CCR4-NOT transcription complex, subunit 8)
- gspt1l (G1 to S phase transition 1, like)
- kif11 (kinesin family member 11)
- ippk (inositol-pentakisphosphate 2-kinase)
- hmmr (hyaluronan mediated motility receptor)
- buc (bucky ball)
- tor1 (torsin family 1)
- sass6 (SAS-6 centriolar assembly protein)
- ddx39ab (DExD-box helicase 39Ab)
- ccne1 (cyclin E1)
- epcam (epithelial cell adhesion molecule)
- slc16a3b (solute carrier family 16 member 3b)
- asz1 (ankyrin repeat, SAM and basic leucine zipper domain containing 1)
- ubr3 (ubiquitin protein ligase E3 component n-recognin 3)
- anln (anillin, actin binding protein)
- ccnb1 (cyclin B1)
- caprin2 (caprin family member 2)
- musk (muscle, skeletal, receptor tyrosine kinase)
- smarca4a (SWI/SNF related BAF chromatin remodeling complex subunit ATPase 4a)
- rbpja (recombination signal binding protein for immunoglobulin kappa J region a)
- llgl1 (LLGL scribble cell polarity complex component 1)
- cdc25b (cell division cycle 25B)
- sox11b (SRY-box transcription factor 11b)
- lef1 (lymphoid enhancer binding factor 1)
- aurka (aurora kinase A)
- cyp11a1.1 (cytochrome P450 family 11 subfamily A member 1, tandem duplicate 1)
- nsmaf (neutral sphingomyelinase (N-SMase) activation associated factor)
- tmprss4a (transmembrane serine protease 4a)
- cdt1 (chromatin licensing and DNA replication factor 1)
- aspm (assembly factor for spindle microtubules)
- ruvbl2 (RuvB-like AAA ATPase 2)
- pard6gb (par-6 family cell polarity regulator gamma b)
- wnt8a (wingless-type MMTV integration site family, member 8a)
- piwil2 (piwi-like RNA-mediated gene silencing 2)
- pak4 (p21 protein (Cdc42/Rac)-activated kinase 4)
- sox19b (SRY-box transcription factor 19b)
- chd7 (chromodomain helicase DNA binding protein 7)
- racgap1 (Rac GTPase activating protein 1)
- myh9a (myosin, heavy chain 9a, non-muscle)
- dvl2 (dishevelled segment polarity protein 2)
- mid1ip1l (MID1 interacting protein 1, like)
- ssrp1a (structure specific recognition protein 1a)
- hcfc1a (host cell factor C1a)
- irag2 (inositol 1,4,5-triphosphate receptor associated 2)
- prpf8 (pre-mRNA processing factor 8)
- gdf3 (growth differentiation factor 3)
- mylipa (myosin regulatory light chain interacting protein a)
- atf6 (activating transcription factor 6)
- plxnb2a.1 (plexin b2a, tandem duplicate 1)
